Organism: Homo sapiens
Source: Harmonizome dataset GeneRIF Biological Term Annotations
Set type: biological term
Association: gene-biological term associations from literature-supported statements describing functions of genes
Measurement: association by literature curation

Genes (188):
ADAM17, ADAM33, ADRB1, ADRB2, AHR, AKT1, APEX1, APOA1, APOB, AREG, ARMS2, ARRB1, ARRB2, ATM, ATP4A, BACH1, BCL2L1, BDNF, CAT, CCL11, CCL18, CCL2, CCL5, CCND1, CD14,
CDH1, CDKN1A, CDKN2A, CEBPB, CFTR, CHRM3, CHRNA3, CHRNA4, CHRNA5, CHRNA7, CHRNB2, CHUK, CKB, CLSTN2, CTNNB1, CX3CR1, CXCL10, CXCL8, CXCR3, CYBA, CYP1A1, CYP1B1, CYP2B6, CYP2D6, CYP2E1,
CYP3A5, DAPK1, DDIT3, DICER1, DNAAF4, EDNRA, EDNRB, EGFR, EGR1, ELK1, ENTPD1, EP300, ESPL1, F2, F5, FGB, FHIT, FLG, FLT1, FMO3, FOSL1, GATA4, GLRX, GPC3, GPX1,
GSK3B, GSTA1, GSTM1, GSTM2, GSTP1, GSTT1, H2AX, HMOX1, HOTAIR, HSPA5, ICAM1, IFNA2, IFNG, IKBKB, IKBKG, IL12A, IL12B, IL13, IL15, IL16, IL17A, IL17C, IL1B, IL23A, IL4,
IL5, IL6, IRF7, IST1, ITGB2, JUN, KDM4C, KDR, LAYN, LOX, LRP6, LTB4R2, MAP3K14, MAPK1, MAPK14, MAPK3, MAPKAPK2, MBL2, MIF, MIR223, MMP1, MMP10, MMP12, MMP2, MMP28,
MMP9, MSH3, MTHFR, MUC1, MUC4, MUC5AC, NAT1, NAT2, NFE2L2, NFKB1, NFKBIE, NODAL, NR1I3, OGG1, PAK1, PIK3CA, PLA2G4A, PON1, PPARA, PRKACA, PROC, PTGES, PTGS2, PTPN1, PTTG1,
RAPGEF3, RAPGEF4, RARB, RELA, RELB, RORA, RUNX1, RUNX2, SCARB1, SCGB1A1, SELE, SERPINA1, SERPINE1, SFTPA1, SIRT1, SLC2A9, SLC6A3, SLPI, SMC3, SMPD2, SOD1, SOD2, SPP1, SULT1A1, TAC1,
TACR1, TGFB1, TIMP3, TLR3, TLR4, TLR7, TNF, TNFSF13, TP53, TSPO, VEGFA, WDR1, WT1

Gene set: smoke
